Mesodermal Cell Differentiation (GO:0048333)
Homo sapiens, Enrichr library GO Biological Process 2026

Set type: genes annotated to a Gene Ontology biological process
Resource: http://www.geneontology.org/

Genes (9):
- ITGA2 (integrin subunit alpha 2)
- KDM6B (lysine demethylase 6B)
- HMGA2 (high mobility group AT-hook 2)
- ITGB3 (integrin subunit beta 3)
- ITGB1 (integrin subunit beta 1)
- ITGA3 (integrin subunit alpha 3)
- ITGB4 (integrin subunit beta 4)
- BMP4 (bone morphogenetic protein 4)
- ITGA8 (integrin subunit alpha 8)
